Gene list: Congenital contractural arachnodactyly
Species: Homo sapiens
Database: Enrichr library Rare Diseases AutoRIF Gene Lists
Set type: genes associated with a disease
Resource: https://amp.pharm.mssm.edu/geneshot/

Genes (34):
- BMP7 (bone morphogenetic protein 7)
- C2 (complement C2)
- C3 (complement C3)
- CHIA (chitinase acidic)
- DGCR2 (DiGeorge syndrome critical region gene 2)
- E2F1 (E2F transcription factor 1)
- E2F2 (E2F transcription factor 2)
- E2F3 (E2F transcription factor 3)
- E2F4 (E2F transcription factor 4)
- EGF (epidermal growth factor)
- FAS (Fas cell surface death receptor)
- FBN1 (fibrillin 1)
- FBN2 (fibrillin 2)
- FBN3 (fibrillin 3)
- FURIN (furin, paired basic amino acid cleaving enzyme)
- LOX (lysyl oxidase)
- MFAP3 (microfibril associated protein 3)
- MMP2 (matrix metallopeptidase 2)
- MVP (major vault protein)
- NCAM2 (neural cell adhesion molecule 2)
- NMS (neuromedin S)
- NTM (neurotrimin)
- PGD (phosphogluconate dehydrogenase)
- PHAX (phosphorylated adaptor for RNA export)
- PIGA (phosphatidylinositol glycan anchor biosynthesis class A)
- RUNX2 (RUNX family transcription factor 2)
- SCARF2 (scavenger receptor class F member 2)
- SRI (sorcin)
- SRY (sex determining region Y)
- TFAP2A (transcription factor AP-2 alpha)
- TFAP2C (transcription factor AP-2 gamma)
- TGFB1 (transforming growth factor beta 1)
- TGFBR1 (transforming growth factor beta receptor 1)
- TGFBR2 (transforming growth factor beta receptor 2)
